POU5F1 (POU class 5 homeobox 1) (part 3 of 5)
Homo sapiens, UniBind robust binding sites

Method: ChIP-seq peaks with a well-placed motif match, within 1000 bases of a transcription start site; from most of the collection's experiments

Genes with a site, most supported first, continued:
DFFA, UBIAD1, MAD2L2, DHRS3, ENSG00000288927, PRDM2, CASP9, ENSG00000235084, ENSG00000237301, DDI2, UQCRHL, ZBTB17, FAM131C, EPHA2, CPLANE2, NECAP2, LINC01772, RNU1-1, AL137802.2, ENSG00000236698, SDHB, RCC2-AS1, PAX7, MRTO4, EMC1,
TMCO4, OTUD3, ENSG00000289402, PINK1, MIR6084, NBPF3, ALPL, LINC00339, LINC01635, ENSG00000289694, ENSG00000289014, TCEA3, ASAP3, ID3, RPL11, ELOA-AS1, HMGCL, SRSF10, GRHL3, ENSG00000232298, STPG1, NIPAL3, ENSG00000284657, RHCE, MACO1,
PAQR7, ZPLD2P, CEP85, UBXN11, PIGV, ZDHHC18, GPATCH3, TENT5B, SLC9A1, SYTL1, GPR3, AHDC1, THEMIS2, XKR8, AL512288.1, EYA3, SESN2, PHACTR4, TRNAU1AP, ENSG00000229388, GMEB1, EPB41, PTPRU, NKAIN1, PEF1,
ENSG00000235790, AC114488.3, TSSK3, FAM229A, BSDC1, ZBTB8A, FNDC5, TMEM54, RN7SKP16, PHC2, CSMD2, ZMYM6, ZMYM1, ENSG00000271741, ZMYM4, CLSPN, ADPRS, COL8A2, STK40, RNU4-27P, GRIK3, AL353604.1, ZC3H12A, LITATS1, MTF1,
TUBB6P1, ENSG00000238063, MYCBP, ENSG00000273637, RHBDL2, PABPC4, HPCAL4, LOC130932201, PPT1, RLF, AL356379.2, ENSG00000272145, KCNQ4, EDN2, ENSG00000287587, ZMYND12, PPCS, CCDC30, ENSG00000285728, P3H1, C1orf50, ENSG00000283580, SVBP, ZNF691, ENSG00000288955,
SLC2A1, SLC2A1-DT, EBNA1BP2, CFAP57, TMEM125, MED8, SZT2, HYI, HYI-AS1, KDM4A, ENSG00000284989, B4GALT2, LOC107984948, ENSG00000227163, DMAP1, RNF220, TMEM53, ARMH1, RPS8, AL592166.1, SNORD55, PLK3, HPDL, MMACHC, CCDC163,
AKR1A1, NASP, ENSG00000289407, MAST2, PIK3R3, NSUN4, FAAH, MKNK1, MOB3C, CMPK1, FOXD2-AS1, FOXD2, LINC01738, TRABD2B, DMRTA2, AL049637.2, CDKN2C, ENSG00000290102, EPS15-AS1, OSBPL9, CC2D1B, AL513218.2, ZYG11A, LOC100652967, MAGOH,
MAGOH-DT, GLIS1, ENSG00000225632, TTC4, ENSG00000237453, DHCR24, ENSG00000233203, AC096536.2, BSND, PCSK9, AL603840.1, ENSG00000260971, PLPP3, DAB1, TACSTD2, FGGY, LOC101926964, L1TD1, ENSG00000237227, KANK4, USP1, ATG4C, ENSG00000237163, MIR6068, ITGB3BP,
EFCAB7, ROR1, ENSG00000228056, LINC01359, LEPR, LEPROT, PDE4B, SGIP1, GNG12-AS1, DIRAS3, DEPDC1, DEPDC1-AS1, LRRC7, SRSF11, AL353771.1, NEGR1-IT1, NEGR1, LRRIQ3, FPGT, FPGT-TNNI3K, ST6GALNAC3, AK5, ZZZ3, USP33, FUBP1,
PTGFR, HNRNPA3P14, ENSG00000240520, SPATA1, GNG5, ENSG00000289881, MCOLN3, C1orf52, BCL10, ENSG00000223653, AL360219.1, ZNHIT6, ODF2L, CLCA3P, AL121989.1, LMO4, ENSG00000286758, LRRC8D, RN7SKP272, LINC02788, HFM1, GFI1, DIPK1A, ENSG00000289544, MTF2,
TMED5, CCDC18, GCLM, ABCA4, ARHGAP29-AS1, F3, ENSG00000288736, SLC44A3-AS1, SLC44A3, ENSG00000235501, LINC02607, SNX7, ENSG00000280040, PLPPR5, PLPPR5-AS1, LINC01708, PALMD, S1PR1, ENSG00000225938, ENSG00000233359, ENSG00000230932, AL355306.2, NTNG1, ENSG00000289612, VAV3,
VAV3-AS1, SLC25A24, AL359258.2, ENSG00000280186, STXBP3, SPATA42, CLCC1, TMEM167B, TMEM167B-DT, CFAP276, PSMA5, ATXN7L2, CYB561D1, AHCYL1, STRIP1, LOC105378895, AL160006.1, LINC01397, SLC6A17-AS1, RNU6-792P, DDX20, KCND3, MIR4256, WNT2B, ST7L,
CAPZA1, PPM1J, TAFA3, LINC01356, ENSG00000224167, MAGI3, PHTF1, AL591742.2, LOC100421116, RPL26P10, TRIM33, CSDE1, SIKE1, SYCP1, NGF, LINC01779, ATP1A1-AS1, IGSF3, MIR942, TRIM45, MAN1A2, SPAG17, LOC105378930, WARS2, WARS2-AS1,
ZNF697, REG4, RNVU1-4, EMBP1, AL592494.2, RNVU1-26, ENSG00000290121, GPHRA, NBPF25P, LIX1L, HJV, CHD1L, ACP6, ENSG00000234283, RNVU1-1, LOC124904411, H2AC21, ANP32E, APH1A, C1orf54, CIART, ENSG00000289041, MRPS21, PRPF3, ENSG00000203804,
ENSG00000289457, RN7SL473P, MCL1, ENSA, LOC112268239, CTSK, ARNT, RPS27AP6, SETDB1, MINDY1, BNIPL, C1orf56, MLLT11, LYSMD1, ENSG00000163156, PIP5K1A, PSMD4, ZNF687-AS1, RN7SL444P, PI4KB, AL391069.3, SELENBP1, POGZ, LOC124900437, MRPL9,
OAZ3, TDRKH, TDRKH-AS1, S100A10, ENSG00000240667, S100A11, S100A6, S100A2, ILF2, DENND4B, ENSG00000289935, CREB3L4, RAB13, ENSG00000285641, MIR5698, NUP210L, UBAP2L, LTAP1, HAX1, RNU6-121P, IL6R, PMVK, AL451085.1, SHC1, CKS1B,
MIR4258, ZBTB7B, ADAM15, EFNA1, TRIM46, KRTCAP2, THBS3-AS1, MIR92B, GBA1LP, CLK2, FDPS, ENSG00000223503, DAP3, YY1AP1, ENSG00000203761, ARHGEF2, SSR2, LOC105371729, LAMTOR2, UBQLN4, SLC25A44, MIR9-1, IQGAP3, BCAN-AS2, NES,
HDGF, PRCC, ENSG00000196266, SNHG28, LOC124904434, ENSG00000279430, TAGLN2, IGSF9, KCNJ10, DCAF8, DCAF8-DT, PEX19, USF1, ENSG00000289121, KLHDC9, PPOX, ENSG00000290115, HSPA6, RPS23P10, FCRLA, RN7SL466P, OLFML2B, UAP1, LMX1A, ALDH9A1,
ENSG00000215838, LOC112268276, AL596087.3, TADA1, STYXL2, RPS17P6, LINC01363, AL359962.3, MPZL1, Z99943.1, ENSG00000250762, SFT2D2, ATP1B1, SLC19A2, Z99572.1, FIRRM, METTL18, SCYL3, MIR3119-2, MIR3119-1, GORAB, GORAB-AS1, Z97200.1, FMO4, MYOCOS,
LOC100422549, ENSG00000270084, RABGAP1L-DT, ENSG00000231378, MRPS14, TNR, ENSG00000236021, AL136114.1, C1orf220, ABL2, TOR1AIP1, AL353708.3, ENSG00000235060, ENSG00000230124, XPR1, CACNA1E, DHX9, ENSG00000287808, ENSG00000226570, ENSG00000289732, RGL1, ARPC5, COLGALT2, C1orf21-DT, IVNS1ABP,
PDC, PTGS2, ENSG00000273129, ENSG00000274702, LINC01036, RO60, UCHL5, GLRX2, CDC73, ZBTB41, ENSG00000290127, RPL24P5, LHX9, DDX59, DDX59-AS1, KIF21B, AL358473.1, CSRP1, CSRP1-AS1, LGR6, RNU6-89P, SYT2, KDM5B, ENSG00000236035, ZC3H11A,
ZBED6, MDM4, LRRN2, RNA5SP75, DSTYK, ENSG00000235363, LEMD1, LEMD1-DT, BLACAT1, NUCKS1, RASSF5, DYRK3, DYRK3-AS1, MAPKAPK2, IL19, ENSG00000226945, CR1, CD46, ENSG00000203709, ENSG00000289071, PLXNA2, AL606753.2, MIR205HG, IRF6, ENSG00000289700,
ENSG00000203706, TRAF5, RPL23AP18, LOC105372906, ENSG00000237980, NSL1, VASH2, RPS6KC1, SMYD2, PTPN14, KCNK2, ENSG00000226013, TGFB2, ENSG00000232480, SLC30A10, MARK1, HLX-AS1, AL360013.2, AL513314.1, TAF1A, TAF1A-AS1, MIA3, AL359979.1, NVL, CNIH3,
CNIH3-AS2, ENSG00000289602, AL591895.1, SDE2, ENSG00000289341, ENSG00000275406, PARP1, STUM, MIR5008, WNT3A, LOC101927401, RNF187, ENSG00000279306, CCSAP, ACTA1, URB2, ENSG00000227934, AL353052.2, MAP10, MAP3K21, KCNK1, ENSG00000289305, RAC1P7, RPS15P2, AL355472.2,
COA6, COA6-AS1, LINC01354, ENSG00000288760, ENSG00000289057, IRF2BP2, LINC02961, LINC02971, ENSG00000233018, GPR137B, ACTN2, MTR, MIR4428, MTCO1P38, MTND6P15, MTCYBP15, CHRM3, MAP1LC3C, ENSG00000232059, HNRNPU, BX323046.1, ENSG00000232793, KIF26B, ZNF496, ZNF496-DT,
ENSG00000289728, PGBD2, MIR5699, GTPBP4, AL359878.1, PFKP, PITRM1, AL139280.2, ENSG00000289994, RNU6-163P, ASB13, GDI2, AL596094.1, FBH1, ANKRD16, PFKFB3, PRKCQ, PRKCQ-AS1, LINC00707, ENSG00000285988, ENSG00000238266, LOC105376387, ENSG00000230121, KIN, ATP5F1C,
AL390294.1, GATA3, CELF2-AS2, USP6NL, USP6NL-AS1, UPF2, CDC123, NUDT5, ENSG00000289395, AL353586.1, ENSG00000234175, UCMA, BEND7, ENSG00000227175, FRMD4A, SUV39H2, ENSG00000272853, MINDY3, PTER, RSU1, LOC105376435, TRDMT1, VIM, ST8SIA6, HACD1,
STAM, STAM-DT, CACNB2, NSUN6, PLXDC2, LOC124902388, AL358780.1, ENSG00000279631, SPAG6, LOC124902392, AL513128.3, ARMC3, RNA5SP304, MSRB2, ENSG00000286924, PTF1A, OTUD1, AL512603.2, KIAA1217, ENSG00000279029, ARHGAP21, ENSG00000228667, GPR158, RNU6-632P, GAD2,
PDSS1, SELENOOLP, ENSG00000279212, MASTL, YME1L1, RAB18, MRPS21P5, AL355376.1, RNA5SP308, LOC124902571, SVIL, ENSG00000288874, MTPAP, ENSG00000241621, ZEB1, ZEB1-AS1, LOC124906892, ENSG00000286694, ARHGAP12, ENSG00000233190, EPC1-AS1, ENSG00000233825, CCDC7, ENSG00000286409, MTND4LP11,
ENSG00000233387, AL353600.1, RNU6-193P, ENSG00000233200, RNU6-794P, ENSG00000271335, ENSG00000288893, ZNF33B, LOC105378268, HNRNPF, RASSF4, TMEM72-AS1, AL353801.3, DEPP1, ZNF22-AS1, ZNF22, CEP164P1, ENSG00000236442, WASHC2C, ENSG00000290460, PARGP1, TIMM23, NCOA4, ANTXRL, ENSG00000229927,
ENSG00000290913, ZNF488, FRMPD2, MAPK8, AC060234.3, VSTM4, OGDHL, ENSG00000226200, ASAH2B, AL589794.2, PRKG1, MIR548F1, ENSG00000270541, CISD1, AC016396.2, TFAM, BICC1, CDK1, ENSG00000289834, ADO, ENSG00000289487, NRBF2, AC022387.2, LINC02671, ENSG00000228065,
ATOH7, DNA2, SLC25A16, TET1, CCAR1, DDX21, LOC101928994, TACR2, ENSG00000233197, LOC101929021, TYSND1, PPA1, UNC5B, CDH23, PSAP, CHST3, DDIT4, DDIT4-AS1, AL513185.1, P4HA1, ECD, FAM149B1, MRPS16, ENSG00000227540, PPP3CB,
PPP3CB-AS1, RNU6-883P, AC073389.1, ZSWIM8, PLAU, ADK, ZNF503-AS1, ENSG00000233313, AC010997.5, AL731575.1, ZMIZ1, ZCCHC24, ENSG00000259021, AL512662.2, ENSG00000235924, ANXA11, MAT1A, LINC00858, CCSER2, MINPP1, ENSG00000286445, ACTA2-AS1, FAS, ACTA2, ENSG00000275693,
SLC16A12, PANK1-AS1, ENSG00000289580, RPP30, FGFBP3-AS1, BTAF1, CPEB3, MARCHF5, CYP26A1, MYOF, CEP55, TBC1D12, ALDH18A1, ENTPD1, ZNF518A, AC021037.1, PIK3AP1, LOC112268065, ARHGAP19, ARHGAP19-SLIT1, FRAT1, RRP12, AL355490.2, MMS19, UBTD1,
MARVELD1, CRTAC1, R3HCC1L, GOT1, GOT1-DT, ENSG00000257582, ERLIN1, OLMALINC, ENSG00000289301, HIF1AN, PAX2, SLF2, AL138762.1, MRPL43, TWNK, SFXN3, PDZD7, LBX1-AS1, POLL, DPCD, NPM3, PITX3, NFKB2, CUEDC2, SLC68A1,
SUFU, TRIM8, ENSG00000272933, ARL3, SFXN2, AS3MT, LOC124902567, CNNM2, LOC107984265, RPEL1, TAF5, SH3PXD2A-AS1, SH3PXD2A, STN1, COL17A1, ENSG00000228261, CFAP58, CFAP58-DT, SORCS1, XPNPEP1, SMNDC1, PDCD4, ENSG00000203497, SHOC2, ADRA2A,
GPAM, VWA2, AFAP1L2, ENSG00000228169, LOC101927692, TRUB1, LOC107984273, HSPA12A, ENO4, SHTN1, AC023283.1, SLC18A2, EMX2, AL513324.1, CACUL1, DENND10, PLPP4, LINC02930, ENSG00000227307, AC063960.2, CUZD1, FAM24B, C10orf88B, C10orf88, PSTK,
IKZF5, ACADSB, HMX3, HMX2, CPXM2, CHST15, NKX1-2, LHPP, CTBP2, AL157888.1, ADAM12, INSYN2A, MIR4297, C10orf143, ENSG00000230098, TCERG1L, LINC01164, AL450307.1, LRRC27, STK32C, PWWP2B, ENSG00000226900, RPL5P28, AL592071.1, TUBGCP2,
ZNF511, ZNF511-PRAP1, FUOM, PAOX, NLRP6, IFITM2, ENSG00000288681, IFITM3, AC136475.9, LRRC56, PIDD1, TOLLIP, TOLLIP-DT, BRSK2, KRTAP5-5, AC068580.5, KCNQ1DN, PHLDA2, TSSC2, NUP98, PGAP2, TRIM68, OR51D1, ENSG00000231070, OR52J3,
ENSG00000290651, ENSG00000285498, OR51B5, OR51M1, TRIM5, OR52N2, APBB1, TRIM3, TAF10, ENSG00000255390, SYT9, OLFML1, RIC3, RIC3-DT, AKIP1, TMEM9B, ENSG00000254860, MIR5691, AC079296.2, ZNF143, ZNF143-AS1, LINC02709, ADM, ENSG00000254554, CTR9,
AC124276.1, MIR6124, AC013762.1, FAR1, ENSG00000255075, COPB1, PSMA1, PDE3B, CYP2R1, LINC02751, AC009869.1, NCR3LG1, AC124798.2, KCNJ11, SERGEF, LDHC, UEVLD, NAV2, HTATIP2, PRMT3, AC090707.2, SLC6A5, FANCF, SVIP, AC006299.1,
BDNF, ENSG00000254489, MPPED2, PAX6, ENSG00000281880, RCN1, WT1, ENSG00000273677, ENSG00000278045, QSER1, C11orf91, CD59, FBXO3, LINC02722, AC113192.3, LMO2, CD44, CD44-DT, SLC1A2-AS1, TRIM44, LDLRAD3, ENSG00000280321, COMMD9, PRR5L, AC087277.2,
AC068205.1, HSD17B12, ALKBH3, ENSG00000246250, ALKBH3-AS1, AC087521.3, EXT2, PRDM11, ENSG00000255267, SLC35C1, CRY2, PHF21A, AC116021.1, DGKZ, MIR3160-1, MIR3160-2, AMBRA1, LRP4, AC021573.1, NR1H3, ACP2, MIR4487, MTCH2, AGBL2, PTPRJ,
ENSG00000214880, OR5M5P, OR5M11, ENSG00000238041, SSRP1, RTN4RL2, AP002893.1, TIMM10, SERPING1, ZDHHC5, ENSG00000255146, OR5B19P, ENSG00000255073, GLYATL2, AP001652.1, ENSG00000288788, FAM111B, ENSG00000289635, FAM111A-DT, LOC100422399, DTX4, WARS1P1, LINC02739, ENSG00000255139, PATL1,
MRPL16, OOSP3, MIR6503, AP000777.2, PRPF19, ENSG00000257052, ENSG00000256196, VWCE, TMEM258, FEN1, MIR611, FADS1, MIR1908, BEST1, FTH1, ENSG00000279491, LINC02733, AP003064.2, EEF1G, ENSG00000289562, LBHD1, UQCC3, TTC9C, HNRNPUL2, HNRNPUL2-BSCL2,
POLR2G, NXF1, STX5, STX5-DT, TEX54, SNORD22, SNHG1, SNORD25, SNORD27, SNORD26, CHRM1-AS1, PLAAT5, LGALS12, PLAAT3, RCOR2, STIP1, ENSG00000289486, DNAJC4, PPP1R14B, PPP1R14B-AS1, KCNK4, KCNK4-CATSPERZ, ESRRA, MIR7155, AP005273.2,
ENSG00000289058, SF1, ENSG00000269038, PPP2R5B, SNX15, ENSG00000270775, SYVN1, SLC22A20P, DPF2, SLC25A45, FRMD8, NEAT1, ENSG00000278050, ENSG00000278144, ENSG00000289883, AP000769.6, PCNX3, KAT5, MUS81, CFL1, SF3B2, RIN1, SLC29A2, AP001107.5, NPAS4,
PELI3, SPTBN2, PC, SSH3, RAD9A, RPS6KB2, CORO1B, CDK2AP2, ENSG00000289343, GSTP1, NDUFV1, NDUFV1-DT, NUDT8, GAL, ANO1, AP003555.2, SHANK2, MIR3664, RNF121, XNDC1N, XNDC1N-ZNF705EP-ALG1L9P, LAMTOR1, ANAPC15, INPPL1, LOC401703,
PDE2A, ARHGEF17-AS1, PLEKHB1, DNAJB13, C2CD3, PPME1, LIPT2, LIPT2-AS1, SPCS2, XRRA1, NEU3, OR2AT2P, MIR326, KLHL35, SERPINH1, ENSG00000255326, MOGAT2, WNT11, THAP12, GVQW3, LRRC32, PAK1, ENSG00000254985, ALG8, NARS2,
TENM4, PRCP, DDIAS, RAB30, TMEM126B, TMEM126A, SYTL2, CTSC, LOC101929174, GRM5, FAT3, AP000722.1, DEUP1, CEP295, MED17, PANX1, AP000786.1, MRE11, ANKRD49, ENDOD1, ENSG00000282834, FAM76B, CEP57, MTMR2, CCDC82,
JRKL, ARHGAP42-AS1, TRPC6, ANGPTL5, BIRC2, ENSG00000288833, WTAPP1, LINC02552, CARD16, GRIA4, MSANTD4, LINC02719, CWF19L2, SLC35F2, CUL5, AP003307.1, NPAT, ATM, C11orf65, POGLUT3, AP003027.1, RNA5SP349, ENSG00000287245, ZC3H12C, RDX,
RPS17P15, MIR34BHG, BTG4, MIR34B, PPP2R1B, CFAP68, FDXACB1, ENSG00000258529, DLAT, ENSG00000227487, TTC12, TTC12-DT, ZBTB16, ENSG00000289230, LOC101928940, AP003174.1, PAFAH1B2, ENSG00000254678, FXYD2, FXYD6-FXYD2, IL10RA, UBE4A, IFT46, DDX6, AP004609.3,
UPK2, ENSG00000255121, H2AX, HINFP, CBL, USP2, THY1, ENSG00000255377, NECTIN1, ARHGEF12, GRIK4, AP001977.1, MIRLET7A2, JHY, GRAMD1B, VWA5A, ENSG00000255045, EI24, STT3A, CHEK1, ENSG00000288907, ENSG00000260209, CDON, TIRAP, ENSG00000278215,
ENSG00000257271, LOC101929538, FLI1, KCNJ5-AS1, APLP2, ZBTB44-DT, ZBTB44, ADAMTS8, MIR8052, SNX19, AP003025.2, OPCML, AP004606.1, IGSF9B, LINC02730, AP000911.1, JAM3, ENSG00000254481, VPS26B, NCAPD3, ACAD8, THYN1, GLB1L3, ENSG00000289399, SLC6A12-AS1,
KDM5A, RAD52, AC005343.1, ENSG00000151067, ENSG00000288984, LOC124902860, RNU6-174P, FERRY3, RAD51AP1, DYRK4, AKAP3, NDUFA9, ENSG00000255639, KCNA1, AC005906.2, AC006063.4, ENSG00000256417, NTF3, CD27-AS1, IFFO1, CHD4, ZNF384, ENSG00000289303, PIANP, P3H3,
ENSG00000111671, RPL13P5, U47924.1, LPCAT3, C1R, C1RL, C1RL-AS1, CLSTN3, AC018653.3, AC018653.1, NANOGNB, Metazoa_SRP, HSPD1P12, FAM90A1, ALG1L10P, LINC00937, ENSG00000284673, M6PR, ENSG00000214826, LOC374443, GABARAPL1, STYK1, YBX3, SMIM10L1, AC134349.1,
ENSG00000255790, ETV6, MANSC1, BORCS5, LOH12CR2, APOLD1, EMP1, LINC01559, AC007527.1, AC007527.2, GRIN2B, PLBD1, PLBD1-AS1, WBP11, C12orf60, AC073651.1, STRAP, EPS8, DERA, AEBP2, AC137561.1, PDE3A, ENSG00000256879, PYROXD1, RECQL,
GOLT1B, ST8SIA1, C2CD5, ENSG00000250166, ETNK1, ETNK1-DT, ENSG00000256353, SOX5, BCAT1, ENSG00000278969, ENSG00000255921, KRAS, BHLHE41, SSPN, ENSG00000255968, AC023051.1, STK38L, BMAL2, FAR2, FAR2-AS1, TMTC1, IPO8, AC012673.1, ENSG00000291250, DENND5B,
DENND5B-AS1, AMN1, AMN1-AS1, ENSG00000256987, BICD1, BICD1-AS1, RNU6-494P, YARS2, AC087588.3, ALG10B, LINC02406, ABCD2, PDZRN4, ENSG00000257228, AC006197.2, AC079684.1, ADAMTS20, NELL2, ENSG00000257331, SSBL3P, ENSG00000273015, SLC38A1, SLC38A2-AS1, SLC38A4-AS1, RAPGEF3,
SLC48A1, HDAC7, ENSG00000279875, ZNF641, AC090115.1, CACNB3, DDX23, ARF3, ENSG00000272822, PRKAG1, RHEBL1, TUBA1B, ENSG00000258017, TUBA1A, TUBA1C, ENSG00000258101, PRPH, DNAJC22, SPATS2, MCRS1, PRPF40B, NCKAP5L, BCDIN3D-AS1, LIMA1, LARP4,
SLC11A2, DAZAP2, SMAGP, SLC4A8, GALNT6, SCN8A, NR4A1, KRT7, KRT8, TNS2-AS1, SLC61A1, ESPL1, PFDN5, ENSG00000288663, PCBP2, MAP3K12, TARBP2, AC023509.3, ATF7, ATF7-NPFF, CALCOCO1, HOXC13, HOXC13-AS, ENSG00000277994, HOXC11,
MIR196A2, HOXC9, HOXC-AS2, HOXC-AS1, HOXC4, ENSG00000273046, ENSG00000250432, LINC02381, AC023794.5, HNRNPA1, ENSG00000289154, ENSG00000289854, ZNF385A, AC079313.2, PDE1B, PPP1R1A, ITGA7, DNAJC14, TMEM198B, SUOX, MYL6B, CS, ENSG00000257303, ENSG00000144785, CNPY2,
PAN2, IL23A, ENSG00000274823, RNU6-343P, ATP5F1B, PTGES3, MIR1228, COXFA4L2, INHBE, ARHGAP9, MARS1, DDIT3, LOC128125814, PIP4K2C, ARHGEF25, AGAP2-AS1, METTL1, EEF1AKMT3, ENSG00000257921, LINC03235, LINC02403, LOC100506869, LRIG3-DT, AC108721.2, SLC16A7,
MON2, KICS2, ENSG00000243024, C12orf56, AC025262.4, MSRB3, LOC105369187, HMGA2, AC078889.1, LINC02420, DYRK2, ENSG00000251301, RAP1B, ENSG00000289173, NUP107, LOC100507250, SLC35E3, MDM2, AC025423.1, CPSF6, AC020656.2, YEATS4, FRS2, LRRC10, RAB3IP,
LGR5, ZFC3H1, THAP2, FAABTP, TBC1D15, ENSG00000236333, ENSG00000257723, KCNC2, ENSG00000257941, BBS10, ZDHHC17, CSRP2, AC124784.1, SYT1, PPP1R12A, PPP1R12A-AS1, LINC01490, LIN7A, PPFIA2, AC091214.1, RNU7-120P, ATP2B1, ENSG00000257725, AC090016.1, ENSG00000258224,
BTG1, ENSG00000245904, PLEKHG7, NUDT4, ENSG00000257252, MRPL42, SOCS2, SOCS2-AS1, VEZT, FGD6, RNU6-808P, RNU6-247P, ELK3, RN7SKP11, CFAP54, AC007656.2, ENSG00000257920, ENSG00000274819, ENSG00000276398, MIR135A2, SLC25A3, IKBIP, ENSG00000290571, SCYL2, DEPDC4,
GAS2L3, UTP20, ARL1, MYBPC1, IGF1, C12orf42, NT5DC3, ENSG00000257327, HCFC2, AC089985.1, AC079851.1, TCP11L2, POLR3B, AC079385.2, AC078929.1, PRDM4, WSCD2, CMKLR1, FICD, LINC01498, SART3, ISCU, SSH1, DAO, AC007637.1,
FOXN4, ANKRD13A, ENSG00000280426, IFT81, CCDC63, MYL2, CUX2, ATXN2, BRAP, ACAD10, ALDH2, MAPKAPK5, MAPKAPK5-AS1, ENSG00000292259, MIR3657, NAA25, RPL7AP60, OAS1, DDX54, RITA1, ENSG00000257935, ENSG00000257359, TBX5, TBX5-AS1, LOC105369998,
TBX3, TBX3-AS1, AC078880.4, MED13L, LINC00173, SPRING1, RNFT2, HRK, FBXW8, TESC, ENSG00000258285, PEBP1, LINC02440, LINC00934, CIT, ENSG00000239881, TRIAP1, GATC, DYNLL1, NRAV, POP5, CABP1, HNF1A-AS1, OASL2P, ENSG00000279001,
AC069209.1, AC069209.2, ORAI1, RHOF, SETD1B, LINC01089, BCL7A, B3GNT4, ZCCHC8, AC127002.2, RSRC2, KNTC1, ENSG00000256044, CCDC62, HIP1R, VPS37B, OGFOD2, ABCB9, ENSG00000256028, TMED2, ENSG00000247373, ATP6V0A2, UBC, MIR5188, AACS,
ENSG00000256643, GLT1D1, LINC02418, ENSG00000279650, ADGRD1, ENSG00000230294, AC117500.1, ENSG00000256424, PUS1, ENSG00000255992, AC137590.2, EP400P1, ENSG00000256943, PGAM5, ZNF84, ZNF84-DT, ZNF268, ZMYM5, AL355001.2, ENSG00000279135, SKA3, MRPL57, ZDHHC20, MICU2, LINC00540,
TNFRSF19, ENSG00000205822, CPAP, NUP58, AL590787.1, ATP8A2, CDK8, GPR12, ENSG00000229609, LNX2, ENSG00000186184, GSX1, ENSG00000247381, FLT3, LINC00365, ENSG00000232117, LINC00385, KATNAL1, USPL1, HMGB1, RFC3, LINC00457, LINC00445, DCLK1, SPART,
RFXAP, SMAD9, SUPT20H, TRPC4, ENSG00000287477, UFM1, LINC00571, COG6, MRPS31, SLC25A15, MTRF1, TNFSF11, ENSG00000271216, EPSTI1, ENSG00000229928, AL162713.1, ENSG00000280060, ENSG00000289852, TSC22D1, ENSG00000225727, SLC25A30, ENSG00000251015, ERICH6B, LINC01198, SUCLA2-AS1,
RB1, RB1-DT, FNDC3A, MLNR, EBPL, KPNA3, AL136301.1, MIR3613, RNASEH2B, ENSG00000233672, FAM124A, SERPINE3, INTS6, DHRS12, ENSG00000231856, NEK3, THSD1, VPS36, CNMD, PCDH8, AL442636.1, LOC124903233, ENSG00000278630, TDRD3, LINC00358,
MIR548X2, ENSG00000225263, PCDH9, ENSG00000278113, BORA, MZT1, TBC1D4, LMO7-AS1, LMO7, OBI1-AS1, POU4F1, LINC01038, SPRY2, MIR4500HG, SOX21-AS1, DZIP1, MBNL2, AL442067.3, FARP1, SLC15A1, RPL7L1P12, UBAC2, UBAC2-AS1, CLYBL, ENSG00000288581,
ZIC5, LINC00554, PCCA, ENSG00000274605, RNY1P2, TPP2, DAOA, NALF1, ABHD13, LIG4, ENSG00000229938, AL161431.1, LOC101927712, RAB20, CARS2, LINC00567, PRECSIT, ANKRD10, ARHGEF7, SPACA7, AL139384.2, ENSG00000274922, F10-AS2, CUL4A, TMEM255B,
UPF3A, TTC5, AL356019.1, ENSG00000238344, CCNB1IP1, RNA5SP382, RNASE4, ENSG00000259171, AL161668.4, TOX4, RAB2B, TRAV6, TRAV33, ENSG00000289495, TRAV40, TRD-AS1, TRDD3, TRAJ26, TRAJ25, DAD1, RBM23, ENSG00000237054, CIROP, RNU6-1138P, HOMEZ,
MIR208A, THTPA, AP1G2, DHRS4L2, PCK2, EMC9, IPO4, AL136295.17, GMPR2, NEDD8, NEDD8-MDP1, DHRS1, NOP9, NFATC4, KHNYN, CBLN3, SDR39U1, ENSG00000258744, AL079343.1, MIR4307HG, ENSG00000286479, LINC00645, FOXG1, ENSG00000257126, PRKD1,
ENSG00000287142, DTD2, ENSG00000203546, ARHGAP5, RNU6-7, AL161665.2, RNU6-8, ENSG00000289111, SPTSSA, EAPP, RPL23AP8, BAZ1A, AL133163.2, RPLP0P3, PAX9, ENSG00000289903, SEC23A, SEC23A-AS1, MIA2, MIA2-AS1, ENSG00000258636, ENSG00000289436, LRFN5, PRPF39, PRPF39-DT,
ENSG00000259117, RNU6-297P, LOC100422641, RPL36AL, MGAT2, POLE2, KLHDC2, ARF6, MIR6076, L2HGDH, DMAC2L, AL118556.1, MAP4K5, SAV1, ENSG00000289866, PYGL, AL591770.1, FRMD6, RTRAF, ENSG00000261208, ERO1A, STYX, ENSG00000258503, DDHD1, DDHD1-DT,
BMP4, LOC124903317, CNIH1, CGRRF1, SAMD4A, GCH1, SOCS4, MAPK1IP1L, LGALS3, LINC00520, TMEM260, AL161757.2, AL161757.5, AL161757.3, ENSG00000258592, AP5M1, EXOC5, AL355834.2, NAA30, PSMA3, RPL31P4, LRRC9, AL133299.1, PCNX4, PCNX4-DT,
DHRS7, C14orf39, ENSG00000258692, SIX6, AL049874.3, SIX4, HIF1A, ENSG00000258777, HIF1A-AS3, SNAPC1, ENSG00000186369, AL390816.2, RHOJ, ESR2, ENSG00000234911, ZBTB25, ZBTB1, PPP1R36, ENSG00000289290, SPTB, ENSG00000288779, RAB15, LINC02324, PALS1, ATP6V1D,
EIF2S1, PLEK2, ARG2, VTI1B, ZFYVE26, ENSG00000274666, ACTN1, ACTN1-DT, DCAF5, GALNT16, SLC39A9, ERH, TTC9, TTC9-DT, ENSG00000259115, MAP3K9, MAP3K9-DT, AC004817.3, SIPA1L1-AS1, DPF3, DCAF4, ENSG00000239544, RBM25, PAPLN, ACOT1,
ENSG00000258524, ACOT4, ENSG00000288797, MIDEAS, PTGR2, ENSG00000258653, ALDH6A1, LIN52, ABCD4, MIR4709, ENSG00000258425, LTBP2, EIF2B2, ACYP1, AF111167.1, ENSG00000289340, ENSG00000258740, TTLL5, ERG28, ESRRB, AC008050.1, ANGEL1, ENSG00000288762, IRF2BPL, LINC02289,
AC007375.3, ENSG00000201384, POMT2, GSTZ1, ENSG00000284959, AL136040.2, FLRT2, AL161753.1, PTPN21, EML5, CAP2P1, FOXN3-AS2, EFCAB11, ENSG00000259053, AL161662.1, AL096869.3, CCDC88C, TC2N, TRIP11, BTBD7, UNC79, ASB2, OTUB2, PPP4R4, AL132990.1,
DICER1, DICER1-AS1, CLMN, LINC02292, TCL1B, AL137786.3, LINC02304, LINC02291, BCL11B, EVL, YY1, WARS1, WDR25, RN7SKP92, BEGAIN, MEG3, ENSG00000225746, SNORD112, DIO3OS, AL118558.3, ENSG00000289482, HSP90AA1, MOK, ANKRD9, LINC02323,
TRAF3, TNFAIP2, ENSG00000289917, LINC00605, MARK3, CKB, BAG5, KLC1, ATP5MJ, MIR203A, MIR203B, SIVA1, ENSG00000279140, BTBD6, CRIP2, ENSG00000279628, NIPA2, CYFIP1, ENSG00000224078, SNORD116-19, AC124312.3, SNORD116-20, GABRA5, ENSG00000256951, ENSG00000291058,
ENTREP2, ENSG00000259300, TJP1, ARHGAP11B-DT, ARHGAP11B, KLF13, OTUD7A, CHRNA7, SCG5-AS1, RYR3, LPCAT4, AQR, ENSG00000261635, ENSG00000288808, AC078909.2, TSLIG3B, FSIP1, LOC105370941, BUB1B, INAFM2, DISP2, ENSG00000289148, BAHD1, RPUSD2, CHAC1,
AC020661.2, EXD1, CHP1, ITPKA, ENSG00000259838, MGA, TMEM87A, GANC, STARD9, MAPDA, LCMT2, FRMD5, GOLM2, ENSG00000289277, B2M, PATL2, DUOXA2, DUOX2, DUOX1, DUOXA1, AC051619.6, AFG2B, COXFA4L3, SEMA6D, AC066612.2,
ENSG00000242737, SPPL2A, TIPE3, ENSG00000259241, TMOD2, LYSMD2, AC026770.1, AC023906.3, ATOSA, ENSG00000287500, ONECUT1, UNC13C, RAB27A, AC018926.2, PIGB, PIGBOS1, PYGO1, ENSG00000285805, NEDD4, RFX7, AC068726.1, LINC03065, ENSG00000285253, TCF12-DT, RNU6-844P,
POLR2M, AC018904.2, ADAM10, ENSG00000286897, RNF111, CCNB2, ENSG00000289162, ENSG00000273721, ICE2, RORA-AS1, RORA, AC009560.1, TLN2, RPS27L, APH1B, SNX1, CIAO2A, PPIB, LOC124900364, CSNK1G1, RBPMS2, PLEKHO2, ENSG00000249240, SPG21, SLC51B,
RASL12, KBTBD13, CLPX, DPP8, SLC24A1, INTS14, DENND4A, MIR4311, SMAD6, AAGAB, IQCH, C15orf61, IQCH-AS1, AC009292.2, ITGA11, CORO2B, ANP32A, EWSAT1, AC027237.4, RPLP1, ENSG00000245750, TLE3, THSD4, CT62, GRAMD2A,
AC100827.4, ADPGK, ADPGK-AS1, HCN4, INSYN1, STOML1, PML, ISLR2, CYP11A1, ENSG00000261821, AC090826.2, ARID3B, CSK, MIR4513, ULK3, SCAMP2, COX5A, SNUPN, CIMAP1C, UBE2Q2, FBXO22, SCAPER, TSPAN3, LINGO1, CHRNA5,
CHRNA3, RPL21P116, CTSH, RASGRF1-AS1, MIR184, ANKRD34C, ANKRD34C-AS1, MTHFS, AC015871.7, BCL2A1, FAH, CTXND1, ABHD17C, MESD, TLNRD1, ENSG00000277782, LINC01583, CPEB1, ENSG00000260836, AP3B2, SNHG21, AC105339.6, C15orf40, ENSG00000260608, ENSG00000288850,
HDGFL3, ENSG00000291028, NTRK3, ACAN, HAPLN3, MFGE8, ENSG00000261549, ABHD2, AC013565.3, LOC124903574, ENSG00000279708, AC133637.2, RHCG, AP3S2, ZNF710, MIR3174, IDH2, ENSG00000259685, TTLL13, ENSG00000261147, NGRN, ENSG00000275674, ZNF774, IQGAP1, FURIN,
MAN2A2, PRC1, FAM174B, ENSG00000253954, AC106028.3, ENSG00000288872, MIR3175, RGMA, ENSG00000288991, ENSG00000258754, LINC02852, LETR1, ENSG00000285700, NR2F2, SCDAL, LINC02253, RN7SL677P, ENSG00000259664, ENSG00000251209, LOC124903587, TTC23, MEF2A, ADAMTS17, SPATA41, AC015712.1,
GCAWKR, ALDH1A3, CHSY1, SELENOS, MPG, NPRL3, MRPL28, PGAP6, NME4, RAB11FIP3, AL023881.1, RAB40C, ANTKMT, CIAO3, RPUSD1, CHTF18, LMF1, TSR3, GNPTG, MRPS34, NME3, EME2, RPS2, ENSG00000255198, ENSG00000255513,
SNORA78, ZNF598, NTHL1, TSC2, TRAF7, SNORD60, SNHG19, ENSG00000281010, PGP, RNPS1, ENSG00000260778, CCNF, TEDC2-AS1, ELOB, LOC101929566, FLYWCH1-AS1, KREMEN2, CLDN9, LOC100128770, MMP25, ZNF213, ZNF213-AS1, AC108134.2, AJ003147.1, LINC00921,
ENSG00000290183, SLX4, AC006111.2, TRAP1, GLIS2, UBALD1, DNAAF8, ANKS3, SEC14L5, RBFOX1, TMEM114, ABAT, CARHSP1, CARHSP1-DT, USP7, ATF7IP2, AC027277.2, CLEC16A, MIR548H2, RMI2, LOC105371083, SNX29, NPIPB2, ENSG00000175604, U95743.1,
MIR365A, PARN, KIAA2013P1, BMERB1, NDE1, MARF1, MIR484, ENSG00000279490, AC091489.1, COQ7, COQ7-DT, GPR139, AC092132.1, ENSG00000260762, THUMPD1, REXO5, ERI2, ENSG00000275908, MOSMO, AC092119.3, EEF2K, OTOAP1, ENSG00000280400, PLK1, CHP2
